# positive regulation of single-species biofilm formation

Organism: Pseudomonas aeruginosa PAO1
Source: Gene Ontology annotations
Aspect: biological process
Evidence codes: IDA direct assay; IMP mutant phenotype

Any process that activates or increases the frequency, rate or extent of single-species biofilm formation.

Genes annotated directly (6):
- algQ (anti-RNA polymerase sigma 70 factor): involved in, IMP PMID:2544550
- cheY (chemotaxis protein CheY): involved in, IMP PMID:18485000
- rsaL (regulatory protein RsaL): involved in, IMP PMID:19878323
- PA4332 (hypothetical protein): involved in, IDA PMID:26991003
- PA2780 (hypothetical protein): involved in, IMP PMID:24497189
- algR (alginate biosynthesis regulatory protein AlgR): involved in, IMP PMID:3108855

Further genes annotated to more specific terms (10):
- amrZ (alginate and motility regulator Z)
- algU (RNA polymerase sigma factor AlgU)
- bfmR (protein BfmR)
- PA4843 (two-component response regulator)
- pprB (two-component response regulator PprB)
- rpoS (RNA polymerase sigma factor RpoS)
- PA2523 (two-component response regulator)
- gacA (response regulator GacA)
- mifR (DNA-binding response regulator MifR)
- bfiS (protein BfiS)

Identifier: GO:1900192
Synonyms: up regulation of single-species biofilm formation; up-regulation of single-species biofilm formation; upregulation of single-species biofilm formation
Parent terms: is a positive regulation of cellular process; is a regulation of single-species biofilm formation
Regulates: positively regulates single-species biofilm formation
Child terms with annotated genes: positive regulation of single-species biofilm formation on inanimate substrate (10)
